GO term: pre-mRNA 3'-splice site binding
Species: Xenopus tropicalis
Database: Gene Ontology annotations
Description: Binding to a pre-mRNA 3' splice site sequence.
Identifier: GO:0030628
Synonyms: pre-mRNA 3' splice site binding
Parent terms: is a pre-mRNA binding
Aspect: molecular function
Evidence codes: IBA biological aspect of ancestor; IEA electronic annotation

Genes annotated directly (4):
- slu7 (SLU7 homolog, splicing factor): enables, IEA; IBA
- u2af1 (U2 small nuclear RNA auxiliary factor 1): enables, IBA
- u2af2 (U2 small nuclear RNA auxiliary factor 2): enables, IBA
- zrsr2 (zinc finger (CCCH type), RNA binding motif and serine/arginine rich 2): enables, IBA
